personality disorder
Mus musculus, Alliance of Genome Resources disease annotations

A disease of mental health that involve long-term patterns of thoughts and behaviors that cause serious problems with relationships and work.

Identifier: DOID:1510
Synonyms: As If Personality; character disorder; Impulse Ridden Personality; Inadequate Personality; personality disorders
Parent terms: is a disease of mental health
Child terms with annotated genes: schizotypal personality disorder (1); borderline personality disorder (1); antisocial personality disorder (5)
Evidence codes: IEA electronic annotation

Associated genes (3):
- Chrnb3 (cholinergic receptor, nicotinic, beta polypeptide 3): implicated via orthology, IEA based on CHRNB3 (Hsa)
- Oxtr (oxytocin receptor): implicated via orthology, IEA based on OXTR (Hsa)
- Drd4 (dopamine receptor D4): implicated via orthology, IEA based on DRD4 (Hsa)

Further genes annotated to more specific terms (6):
Abcb1a, Abcb1b, Ager, Cacng8, Htr1b, Tph1
